Organism: Mus musculus
Source: DoRothEA, low-confidence levels D and E
Confidence scale: A (highest, curated) to E (lowest, predicted from motifs or co-expression)

Confidence D, positive mode of regulation (52):
Amh, Arr3, Bcl2, Bglap, Bglap2, Bglap3, Ccnd1, Cdh13, Crabp2, Cyp19a1, Cyp26a1, Fbp2, Fgfr1, Folr2, Foxc1, Gprc5a, Greb1, Gstp1, Gstp2, Has2, Ibsp, Icam1, Il2, Ins1, Ins2,
Jun, Khsrp, Klf5, Mapk1, Mif, Myc, Ncoa1, Ncoa3, Ncor1, Nkx2-1, Pnrc1, Pou1f1, Pthlh, Rarb, Rpe65, S100a8, Serpinf1, Sftpb, Slc5a5, Smarca1, Smarca2, Tff1, Tg, Tgm1, Thbd,
Thpo, Tpo

Transcription factor: Rarg (retinoic acid receptor, gamma)
